Organism: Homo sapiens
Source: Human Phenotype Ontology gene annotations

Genes with this phenotype in their diseases (2):
- PSEN1 (presenilin 1): Alzheimer disease 3 (OMIM:607822)
- APOE (apolipoprotein E): Alzheimer disease 3 (OMIM:607822)

Phenotype: Optic ataxia
Difficulty reaching visually guided goals in peripheral vision, with the deficit, leaves voluntary eye movements largely unaffected.
Identifier: HP:0031868
Parent terms: is a Ataxia
